LSM12 (Saccharomyces cerevisiae): relations recorded in curated interaction databases

LSM12 interacts with CCR4 (BioGRID) [PMID 29158339]; CCT8 (IntAct) [PMID 16429126]; CST6 (IntAct/BioGRID) [PMID 16554755]; ENO2 (IntAct/BioGRID) [PMID 16429126]; NAB2 (BioGRID) [PMID 19840948]; NOP58 (BioGRID) [PMID 21558325]; ORC6 (IntAct/BioGRID) [PMID 16554755]; PAB1 (BioGRID) [PMID 25073155]; RAD52 (IntAct/BioGRID) [PMID 16554755]; REC8 (IntAct/BioGRID) [PMID 16554755]; RPL38 (IntAct/BioGRID) [PMID 16554755]; SKP1 (IntAct) [PMID 16429126]; SSA1 (IntAct) [PMID 19536198, 23217712]; SSA2 (IntAct) [PMID 16429126]; TAF1 (IntAct/BioGRID) [PMID 16554755]; TOP2 (IntAct) [PMID 16429126]; UTP15 (IntAct/BioGRID) [PMID 16554755].